# drb104

Organism: Homo sapiens
Source: Harmonizome dataset GeneRIF Biological Term Annotations
Set type: biological term
Association: gene-biological term associations from literature-supported statements describing functions of genes
Measurement: association by literature curation

Genes (9):
HLA-DPB1 HLA-DQA1 HLA-DRB4 VDR CCR5 NEWENTRY HLA-DQB1 HLA-DRB1 CD28
